AICDA
Homo sapiens, Harmonizome dataset Pathway Commons Protein-Protein Interactions

activation-induced cytidine deaminase. This gene encodes a RNA-editing deaminase that is a member of the cytidine deaminase family. The protein is involved in somatic hypermutation, gene conversion, and class-switch recombination of immunoglobulin genes. Defects in this gene are the cause of autosomal recessive hyper-IgM immunodeficiency syndrome type 2 (HIGM2). [provided by RefSeq, Feb 2009] (NCBI Entrez Gene Database, 57379)

Link: http://www.ncbi.nlm.nih.gov/gene/57379
Set type: interacting protein
Association: protein-protein associations from low-throughput or high-throughput protein-protein interaction data
Measurement: association by data aggregation

Genes (69):
ACTG1 AHSA1 APP BAG2 CCT4 CCT6A CCT7 CPSF3 CTNNBL1 DAZAP2 DDX19B DDX21 DIS3 DNAJA1 DNAJA2 DNAJA3 DNAJA4 EEF1A1 EIF2D EXOSC1 EXOSC10 EXOSC2 EXOSC3 EXOSC4 EXOSC5
EXOSC6 EXOSC7 EXOSC8 EXOSC9 FEN1 GADD45A HAUS4 HERPUD2 HNRNPA0 HNRNPM HSP90AA1 HSP90AB1 HSPA5 HSPA8 IER5 KPNA1 KPNA2 KPNA3 KPNA4 KPNA5 KPNB1 NEDD4L NUP93 PCNA PGAM1
PPP2R1A PRKACA PRKDC PSME3 RAD51 RBM39 RNF126 RPA1 RRM2B RTCB TAF1 TCP1 TDG TUBB4B UBC UBE2L3 XPO1 XRN2 ZMIZ2
